Organism: Drosophila melanogaster
Source: FlyEnrichr library GO Biological Process 2018
Set type: genes annotated to a Gene Ontology biological process

Genes (23):
CG13074, Atg1, gammaCOP, SdicC, syd, Sdic3, Lrrk, Sdic2, stai, unc-104, sw, Mob4, Khc, Unc-76, Lis-1, Sdic4, futsch, Dlic, Vap33, Sac1, Sdic1, Dhc64C, htt

Gene set: transport along microtubule (GO:0010970)
